Relations of Homo sapiens PEX13 in MSigDB transcription factor motif sets, through Pathway Commons

PEX13 has its expression controlled by LEF1; SP1.